# RORA (RAR related orphan receptor A)

Organism: Homo sapiens
Source: ChEA3 tissue library, colon
Content: genes co-expressed with the factor in samples of this tissue

Co-expressed genes (300):
ATF7IP, KLF12, MACF1, DOCK11, HERC1, LPP, ZNF831, DENND4A, ABCA6, ITPR1, PRDM2, RAB30, VPS13C, PGR, DMD, ANKRD12, PELI2, PIK3CA, DPYD, SETBP1, STARD9, LNPEP, ATM, PDE4D, AKAP13,
PBX1, CNOT6L, RP11-705C15.2, ZNF652, MBNL1, SLMAP, PCMTD1, TTBK2, XRN1, CEP85L, ZNF208, ABCA1, FOXN3, ANK2, NR3C1, HOOK3, RNF180, ZBTB37, SESN3, ARID1B, RNF217, RICTOR, ATOSA, PURA, ZNF25,
BAZ2B, ZC3H6, JMY, NECAB1, MKLN1, NFIA, HIPK3, SECISBP2L, BNC2, ITPKB, INO80D, ZDHHC17, TGFBR3, PCNX1, ITSN2, ZNF160, KLF9, CHL1, MYO9A, POLK, NCOA1, ITGA9, MAP9, RUNX1T1, PPP1R12A,
ZNF354C, KMT2A, CREBRF, SCAF11, MAP3K2, PDZD2, FOXP2, TACC1, KLF7, AKT3, CCSER2, SLC8A1, ITK, TTC28, IGF1R, WDFY3, FAT4, STK4, CHD9, LIFR, FILIP1, CLIP1, ATG2B, LSAMP, PRKG1,
HLF, FAM13B, CRTC3, TAB3, PRICKLE2, SEMA3E, TNRC6B, PLEKHA2, EPC1, RNF213, RYR2, PAN3, KAT6B, GNB4, KCNN3, CACNB2, CEP68, JMJD1C, ZDBF2, AC013461.1, PRUNE2, LMO3, GVINP1, NPHP3, CACNA1C,
EFCAB13, GPRASP1, ERCC6L2, MYCBP2, CACNA2D1, PTEN, PLXDC2, SMCHD1, TBC1D1, HIPK1, POPDC1, CPLANE1, ZNF529, HELZ, JAZF1, KDM5A, N4BP2L2, GUCY1B1, ACACB, MTURN, MAN1C1, NIBAN1, PIKFYVE, AAK1, HECA,
ZBTB44, PLEKHM3, PDE3B, EVI5, CENPUP2, ZEB2, CYLD, ITGA1, MEIS1, MECP2, ANKS1B, DYNC2H1, RAB11FIP1P1, CELF2, ARHGAP6, CPED1, ZEB1, RASA2, LYST, MDM4, SSPN, FBXW7, SP100, CYCSP38, SETX,
NIPBL, DENND6A, CH17-472G23.4, ARIH1, PEG3, MIGA1, PPP1R12B, SYNE1, SVIL, PLCL1, CRYBG3, NRXN3, LRRC37A2, WNK1, PNRC1, UTRN, TGFBR1, DIXDC1, RC3H1, RUFY3, SCN7A, ROCK1, USP15, SORBS1, FBXL4,
SMG1, ZNF461, BRD10, CENPC, SYNM, SAMD4A, TLE4, PHC3, RAB8B, SRGAP2C, BOD1L1, WDR7, TFDP2, USP34, BRAF, ABCA9, PTBP2, NCKAP1L, PTPRM, SATB1, ZNF154, RP11-551L14.4, STON1, IKZF3, ATXN7,
DMXL1, PRKCA, RP11-712B9.6, KMT2C, BMPR1A, NSD3, RNF150, NCAM2, NHLRC2, PIK3R1, TPCN2, RASSF8, KANSL1, DMXL2, COL14A1, C1QTNF7, CBLB, MDFIC, PARP8, RESF1, ZNF571, DGKE, ZNF548, TASOR, ARHGAP15,
PLEKHH2, PREX2, BNIP2, RYR3, UHRF2, RP11-182I10.2, DDR2, AC019070.1, GUCY1A2, SYNE3, USP3, TAPT1, MAP3K1, TUT4, STK17B, PDK4, TTN, RSF1, RABGAP1L, EPHA6, CCDC50, ELK4, RBMS3, TLN1, HDAC4,
DNAAF9, ATRX, ADGRL3, HAPSTR1, EPS15, TAOK1, REEP1, TSHZ2, LRCH3, RP11-33B1.1, MYLK, RGPD6, ZNF264, ZBTB16, ASH1L, RAB11FIP2, MTMR9, ATP2B4, SMARCA2, PDS5B, DZIP1, DGKH, PTPRG, YPEL5, TNS1
